T cell, Brain, Glioblastoma
Homo sapiens, CellMarker 2.0

Cell Ontology: CL:0000084
Papers: An Integrative Model of Cellular States, Plasticity, and Genetics for Glioblastoma. Cell 2019 (PMID 31327527) | Human Mesenchymal glioblastomas are characterized by an increased immune cell presence compared to Proneural and Classical tumors. Oncoimmunology 2019 (PMID 31646100) | Inflammation and lymphocyte infiltration are associated with shorter survival in patients with high-grade glioma. Oncoimmunology 2020 (PMID 32923142) | Identification of Immune Cell Infiltration and Immune-Related Genes in the Tumor Microenvironment of Glioblastomas. Frontiers in immunology 2020 (PMID 33193404) | The immune landscape of common CNS malignancies: implications for immunotherapy. Nature reviews. Clinical oncology 2021 (PMID 34117475) | Key molecular alterations in endothelial cells in human glioblastoma uncovered through single-cell RNA sequencing. JCI insight 2021 (PMID 34228647) | Pro-inflammatory and proliferative miPro-inflammatory and proliferative microglia drive progression of glioblastomacroglia drive progression of glioblastoma. Cell reports 2021 (PMID 34525361) | Neoadjuvant PD-1 blockade induces T cell and cDC1 activation but fails to overcome the immunosuppressive tumor associated macrophages in recurrent glioblastoma. Nature communications 2021 (PMID 34836966)
Tissue: Brain
Condition: Glioblastoma

Marker genes (18):
- BST2 (bone marrow stromal cell antigen 2): experiment (PMID 33193404)
- CD2 (CD2 molecule): experiment (PMID 31327527)
- CD247 (CD247 molecule): review (PMID 34117475)
- CD274 (CD274 molecule): experiment (PMID 32923142)
- CD3: experiment (PMID 31646100, 34836966)
- CD3D (CD3 delta subunit of T-cell receptor complex): experiment (PMID 31327527, 32923142, 34228647, 34525361, 34917090); review (PMID 34117475)
- CD3E (CD3 epsilon subunit of T-cell receptor complex): experiment (PMID 31327527, 32923142, 34228647, 34917090); review (PMID 34117475)
- CD3G (CD3 gamma subunit of T-cell receptor complex): experiment (PMID 31327527, 31646100, 32923142); review (PMID 34117475)
- CD52 (CD52 molecule): experiment (PMID 34917090)
- CD8A (CD8 subunit alpha): review (PMID 34117475)
- CD8B (CD8 subunit beta): review (PMID 34117475)
- GZMA (granzyme A): experiment (PMID 34525361)
- GZMK (granzyme K): experiment (PMID 34228647)
- IL32 (interleukin 32): experiment (PMID 34917090)
- RPL28 (ribosomal protein L28): experiment (PMID 34917090)
- RPS12 (ribosomal protein S12): experiment (PMID 34917090)
- RPS15A (ribosomal protein S15a): experiment (PMID 34917090)
- TRBC2 (T cell receptor beta constant 2): experiment (PMID 34525361)
